peptidase inhibitor activity
Canis lupus familiaris, Gene Ontology annotations

Binds to and stops, prevents or reduces the activity of a peptidase, any enzyme that catalyzes the hydrolysis peptide bonds.

Identifier: GO:0030414
Parent terms: is a enzyme inhibitor activity; is a peptidase regulator activity
Child terms with annotated genes: endopeptidase inhibitor activity (171); peptidyl-dipeptidase inhibitor activity (1)
Aspect: molecular function
Evidence codes: IEA electronic annotation; ISS sequence or structural similarity

Genes annotated directly (1):
- RENBP (renin binding protein): enables, ISS

Genes annotated directly: enables, IEA (24):
- WFDC10A (WAP four-disulfide core domain 10A)
- TFPI2 (tissue factor pathway inhibitor 2)
- ANOS1 (anosmin 1)
- WFDC10B (WAP four-disulfide core domain 10B)
- A2ML1 (alpha-2-macroglobulin like 1)
- UMODL1 (uromodulin like 1)
- LOC119863887 (WAP four-disulfide core domain protein 10A-like)
- PI3 (peptidase inhibitor 3)
- WFDC2 (WAP four-disulfide core domain 2)
- WFDC5 (WAP four-disulfide core domain 5)
- WFDC1 (WAP four-disulfide core domain 1)
- LOC119865675 (WAP four-disulfide core domain protein 6A-like)
- TIMP2 (TIMP metallopeptidase inhibitor 2)
- WFDC8 (WAP four-disulfide core domain 8)
- WFIKKN1 (WAP, follistatin/kazal, immunoglobulin, kunitz and netrin domain containing 1)
- SLPI (secretory leukocyte peptidase inhibitor)
- A0A8I3NHH3
- TIMP1 (TIMP metallopeptidase inhibitor 1)
- WFDC3 (WAP four-disulfide core domain 3)
- A0A8I3N4P7
- A0A8I3N9D9
- WFIKKN2 (WAP, follistatin/kazal, immunoglobulin, kunitz and netrin domain containing 2)
- A0A8I3NTF4
- LOC102151692 (antileukoproteinase-like)

Further genes annotated to more specific terms (155):
SLCO1A2, SERPIND1, SERPINB5, SLCO3A1, A2M, SERPINA7, CPAMD8, SERPINI1, CST6, SERPINA12, SERPINB10, C6, PRNP, A0A8I3MSE1, LOC111097149, C3, FURIN, SERPING1, TMEFF1, MIMS1, TIMP3, HTRA4, A0A8I3NF51, AGRN, SERPINB11,
SLCO6A1, SLCO5A1, SLCO4A1, CST13, C5, KNG1, SERPINB12, SMOC1, TIMP4, SPARCL1, CAST, SLCO1B2, CSTL1, ITIH5, SERPINE3, FSTL3, RARRES1, LTF, LOC119878767, SPOCK1, SERPINB8, LOC610614, LOC102154212, SPINT4, SERPINA1,
CST3, AHSG, BST2, FSTL1, A0A8I3RYT8, FSTL5, AGT, SERPINB7, SPINT3, WFDC13, CSTB, CRIM1, LOC111092171, RECK, A0A8I3NWR7, SERPINB2, IGFBPL1, SERPINA5, LOC484960, PCSK1N, SERPINA11, LOC102154527, ITIH2, LOC102156375, APLP2,
SPINK5, SPINK6, SPOCK3, SLCO2A1, SPARC, KAZALD1, SORL1, P01002, SPINK7, SERPINB13, SPINK4, CST8, FSTL4, SLCO4C1, PTTG1, CRB2, NGF, SNCA, HRG, SERPINB9, SERPINC1, SERPINH1, COL6A3, PZP2, IGFBP7,
COL28A1, ITIH1, UBE2Z, AMBP, A0A8I3Q2Y9, SPINT2, A0A8I3NES3, PSMF1, SPINK9, SERPINE1, SLCO1C1, SLCO2B1, LXN, SERPINA14, SPINK1, GPC3, ITIH4, SMOC2, SPINT1, TFPI, SPINK14, TMEFF2, SERPINA4, SPOCK2, SERPINA6,
SERPINF1, MARCOL, THBS1, A0A8I3N0A5, SERPINF2, SERPINA9, SPINK8, APP, A0A8I3NVK9, SERPINB6, PAPLN, CD109, CST11, CFI, CST7, SERPINI2, LOC485559, SERPINA3, SERPINB1, CAPN2, HTRA1, FST, MANSC4, CSTA, HTRA3,
FETUB, CSN2, A0A8I3NEA3, SKIC2, ITIH3
